# positive regulation of cytoplasmic translation

Organism: Homo sapiens
Source: Gene Ontology annotations
Aspect: biological process
Evidence codes: IBA biological aspect of ancestor; IDA direct assay; IEA electronic annotation; IMP mutant phenotype; ISS sequence or structural similarity

Any process that activates or increases the frequency, rate or extent of cytoplasmic translation.

Genes annotated directly (19):
- CNBP (CCHC-type zinc finger nucleic acid binding protein): involved in, IBA
- CSDE1 (cold shock domain containing E1): involved in, IDA PMID:11051545
- DHX36 (DEAH-box helicase 36): involved in, IMP PMID:26489465
- DHX9 (DExH-box helicase 9): involved in, IMP PMID:16680162; IDA PMID:19029303; IMP PMID:21247876; IMP PMID:22190748
- EEF2 (eukaryotic translation elongation factor 2): involved in, IEA
- HNRNPD (heterogeneous nuclear ribonucleoprotein D): involved in, IDA PMID:11051545
- HNRNPU (heterogeneous nuclear ribonucleoprotein U): involved in, IDA PMID:19029303
- IGF2BP1 (insulin like growth factor 2 mRNA binding protein 1): involved in, IDA PMID:19029303; ISS; IEA
- LIN28A (lin-28 RNA binding posttranscriptional regulator A): involved in, IMP PMID:21247876
- NPM1 (nucleophosmin 1): involved in, IDA PMID:12882984
- PABPC1 (poly(A) binding protein cytoplasmic 1): involved in, IDA PMID:11051545
- PAIP1 (poly(A) binding protein interacting protein 1): involved in, IDA PMID:11051545
- PIWIL2 (piwi like RNA-mediated gene silencing 2): involved in, ISS; IEA
- PKM (pyruvate kinase M1/2): involved in, ISS; IEA
- PRRC2A (proline rich coiled-coil 2A): involved in, ISS; IEA
- SYNCRIP (synaptotagmin binding cytoplasmic RNA interacting protein): involved in, IDA PMID:11051545; IDA PMID:19029303
- YBX1 (Y-box binding protein 1): involved in, IDA PMID:19029303
- YBX3 (Y-box binding protein 3): involved in, ISS PMID:22711822
- ZCCHC13 (zinc finger CCHC-type containing 13): involved in, IBA

Complexes and other annotated entities (2):
- mCRD-poly(A)-bridging complex: involved in, IDA PMID:11051545
- CRD-mediated mRNA stability complex: involved in, IDA PMID:19029303

Identifier: GO:2000767
Parent terms: is a positive regulation of translation; is a regulation of cytoplasmic translation
Regulates: positively regulates cytoplasmic translation
